# peptidyl-serine ADP-ribosylation (GO:0018312)

Organism: Drosophila melanogaster
Source: FlyEnrichr library GO Biological Process GeneRIF
Set type: genes linked to the term through PubMed papers that mention both

Genes (15):
Egfr siz garz Parp1 Pld Axn CenG1A 192347 Wnt5 Tnks Apc asrij CadN step Arf1
